GO term: intracellular protein-containing complex
Species: Dictyostelium discoideum
Database: Gene Ontology annotations
Description: A protein-containing complex located intracellularly.
Identifier: GO:0140535
Parent terms: is a protein-containing complex
Child terms with annotated genes: ubiquitin ligase complex (94); proteasome complex (40); cytosolic tRNA wobble base thiouridylase complex (2); fatty acid synthase complex (1); proteasome core complex (16); cAMP-dependent protein kinase complex (6); CAAX-protein geranylgeranyltransferase complex (2); calcineurin complex (3); protein kinase CK2 complex (3); exodeoxyribonuclease VII complex (1); aminoacyl-tRNA synthetase multienzyme complex (4); proteasome core complex, alpha-subunit complex (7); TRAPP complex (14); CCR4-NOT complex (11); CCR4-NOT core complex (9); RNA polymerase complex (77); glutamyl-tRNA(Gln) amidotransferase complex (3); BLOC complex (8); protein acetyltransferase complex (33); ubiquitin conjugating enzyme complex (3); mannosyltransferase complex (5); nucleotide-activated protein kinase complex (2); guanyl-nucleotide exchange factor complex (20); 4-aminobutyrate transaminase complex (1); ribonuclease H2 complex (4); vacuolar transporter chaperone complex (2); elongator holoenzyme complex (6); RNA cap binding complex (9); aryl hydrocarbon receptor complex (1); TOR complex (7); DNA polymerase complex (16); methionine adenosyltransferase complex (2); nonhomologous end joining complex (3); tRNA-splicing ligase complex (4); cytosolic [4Fe-4S] assembly targeting complex (4); BORC complex (4); protein folding chaperone complex (18); endonuclease complex (22)
Aspect: cellular component
Further genes annotated only to more specific terms: 419
Evidence codes: IEA electronic annotation

Genes annotated directly (3):
- psmD7 (26S proteasome non-ATPase regulatory subunit 7): part of, IEA
- eIF2b4 (eIF2B GDP-GTP exchange factor): part of, IEA
- eIF2b5 (bacterial transferase hexapeptide repeat-containing protein): part of, IEA
